# colon

Organism: Homo sapiens
Source: Enrichr library Human Gene Atlas
Set type: genes expressed above or below average in a tissue or tissue sample
Resource: http://biogps.org/downloads/

Genes (258):
ACAA2, ACP7, ACTG2, ADAMTS15, ADH1C, ADH5, ADTRP, AGR2, AGR3, AHCYL2, AP1AR, ARFIP1, ARL1, ATP10B, ATP2C2, BAD, BAG5, BCL10, BMPR1A, BRWD3, C19orf44, CA12, CAAP1, CALML4, CAPN3,
CAPN5, CASP6, CASP7, CCDC6, CCDC78, CD164, CD24, CDC42BPG, CDC73, CDH17, CDX1, CEACAM1, CEACAM5, CEACAM6, CEACAM7, CES3, CFTR, CLCA1, CLCA4, CLDN3, CLDN7, CLINT1, CLMN, CLRN3, COL16A1,
COXFA4L3, CPLANE1, CPT2, CSF2RB, CSNK1A1, CTNND1, CWH43, DKFZP434F011, DLG3, DMKN, DSC2, DSG2, DSTN, EHF, ELF3, EPCAM, EPHB2, EPS8, EPS8L3, ESPN, ESRP1, ETFDH, ETHE1, ETNK1, F2RL1,
FABP1, FAM135B, FAM3D, FAR2, FCGBP, FERMT1, FH, FLJ10074, FUBP3, FUT6, FXYD3, FZD5, GALNT12, GALNT3, GALNT7, GCNT3, GDE1, GDPD3, GFPT1, GMDS, GMFB, GOLIM4, GPA33, GPX2, GREM2,
GUCA2A, HADH, HEPH, HIBCH, HSD11B2, HSDL2, HTATIP2, INAVA, ITLN1, ITPRID2, JCHAIN, KCTD3, KCTD9, KIAA1920, KLF5, KLHL23, KRT20, LARP4, LEFTY1, LEFTY2, LGALS3, LGALS4, LGR4, LIN7C, LINC00626,
LOC339742, LOC58489, LOC91862, LRIG3, LRRC1, LRRC19, LRRC31, MAB21L2, MANSC1, MAOA, MAPK13, MARCKS, MAVS, MECOM, MED14, MID1, MIER1, MISP, MS4A12, MUC12, MUC2, MUC4, MYH11, MYO5B, NAT1,
NAT2, NEO1, NET1, NEURL1B, NNT, NOX1, NR2C2, NR3C2, NUP160, NXPE1, NXPE4, OLIG3, OR10K1, OR51D1, OR51V1, OR52D1, PCCA, PDCD4, PGRMC2, PKP2, PLA2G10, PLN, PLS1, PLSCR1, PLXNA4,
PPIC, PPP1CB, PPP1R14D, PRELID2, PRELID3B, PRKAA1, PTK6, PTP4A1, PYY, RAB11A, RAB25, RASSF3, RHOV, RNASE4, RNASE7, RNF186, RP4-747L4.3, SCP2, SDHC, SDHD, SERINC5, SLC16A1, SLC16A11, SLC25A24, SLC25A26,
SLC26A2, SLC26A3, SLC35A3, SLC35D1, SLC35D2, SLC37A3, SLC44A4, SLC4A4, SLC51B, SLMAP, SMPDL3A, SMTN, SOCS6, SORBS1, SPAG1, SPINK4, SPPL2A, SPTSSA, SQOR, SRPK1, SRRT, ST14, ST6GALNAC1, SUCLG2, SVIL,
SYNJ2BP, SYNM, SYNPO2, TANC2, TCTN2, TDP2, TJP3, TM6SF2, TM9SF3, TMC5, TMED2, TMED7, TMEM163, TMEM168, TMEM54, TMPRSS4, TOX3, TPD52, TPM1, TRPM4, TSPAN1, TSPAN8, UBE2K, UGDH, UGT2A3,
VCL, VIL1, VILL, VIP, WASL, YES1, ZDHHC3, ZG16
